Organism: Rattus norvegicus
Source: miRDB v6.0
Method: targets predicted by MirTarget, scored from 50 to 100; a score above 80 is most likely real

Predicted targets, score 80 to 90 (63):
- Sdccag8 (SHH signaling and ciliogenesis regulator SDCCAG8)
- Klhl31 (kelch-like family member 31)
- Mnat1 (MNAT1 component of CDK activating kinase)
- Crisp2 (cysteine-rich secretory protein 2)
- Sema3c (semaphorin 3C)
- Eml5 (EMAP like 5)
- Kbtbd2 (kelch repeat and BTB domain containing 2)
- Abcb10 (ATP binding cassette subfamily B member 10)
- Arhgap1 (Rho GTPase activating protein 1)
- Nrxn1 (neurexin 1)
- Dap3 (death associated protein 3)
- Nova1 (NOVA alternative splicing regulator 1)
- Cmklr1 (chemerin chemokine-like receptor 1)
- Mrm1 (mitochondrial rRNA methyltransferase 1)
- Lrtm2 (leucine rich repeat transmembrane protein 2)
- Zbtb43 (zinc finger and BTB domain containing 43)
- Rnf168 (ring finger protein 168)
- Ppp1cc (protein phosphatase 1 catalytic subunit gamma)
- Cdc42se2 (CDC42 small effector 2)
- Plat (plasminogen activator, tissue type)
- Aoc1 (amine oxidase, copper containing 1)
- Lap3 (leucine aminopeptidase 3)
- Bcl6 (BCL6, transcription repressor)
- Klhdc1 (kelch domain containing 1)
- Prss8 (serine protease 8)
- Limk1 (LIM domain kinase 1)
- Med9 (mediator complex subunit 9)
- Cers4 (ceramide synthase 4)
- Hdhd5 (haloacid dehalogenase like hydrolase domain containing 5)
- Cdip1 (cell death-inducing p53 target 1)
- Myo1c (myosin 1C)
- Rasd2 (RASD family, member 2)
- Golga2 (golgin A2)
- Tom1l1 (target of myb1 like 1 membrane trafficking protein)
- Slc4a10 (solute carrier family 4 member 10)
- Cyp26b1 (cytochrome P450, family 26, subfamily b, polypeptide 1)
- Cdc7 (cell division cycle 7)
- Slc49a3 (solute carrier family 49 member 3)
- Lratd1 (LRAT domain containing 1)
- Tle3 (TLE family member 3, transcriptional corepressor)
- Pdzd4 (PDZ domain containing 4)
- Hspa12a (heat shock protein family A (Hsp70) member 12A)
- Grik4 (glutamate ionotropic receptor kainate type subunit 4)
- Msh3 (mutS homolog 3)
- Kdm5b (lysine demethylase 5B)
- Lhfpl2 (LHFPL tetraspan subfamily member 2)
- Fmo9 (flavin containing monooxygenase 9)
- Zfp14 (ZFP14 zinc finger protein)
- Adgrl1 (adhesion G protein-coupled receptor L1)
- Pkig (cAMP-dependent protein kinase inhibitor gamma)
- Scarb2 (scavenger receptor class B, member 2)
- Ogt (O-linked N-acetylglucosamine (GlcNAc) transferase)
- Sos1 (SOS Ras/Rac guanine nucleotide exchange factor 1)
- Ube3a (ubiquitin protein ligase E3A)
- Grm3 (glutamate metabotropic receptor 3)
- Cdhr1 (cadherin-related family member 1)
- Rassf1 (Ras association domain family member 1)
- Septin8 (septin 8)
- Insyn2a (inhibitory synaptic factor 2A)
- Lmx1a (LIM homeobox transcription factor 1 alpha)
- Ripk1 (receptor interacting serine/threonine kinase 1)
- Fosb (FosB proto-oncogene, AP-1 transcription factor subunit)
- Caskin2 (cask-interacting protein 2)

Predicted targets, score 90 to 100 (12):
Pcyt1a, S1pr1, Unc5c, Shld2, Tmem169, Aifm1, Gabarapl1, Vegfb, Tmem198b, Fxyd4, Plekhh1, C8h3orf18

microRNA: rno-miR-3586-5p
